# 18510698-Table5

Organism: Homo sapiens
Source: Harmonizome dataset GeneSigDB Published Gene Signatures
Set type: PubMedID
Association: gene-PubMedID associations by PubMedID of publication reporting gene signature
Measurement: association by data aggregation

Genes (23):
HOXA4, PDLIM1, GFI1B, GATA1, HOXA10, ZNF175, MAFG, GTF2E1, MEF2C, CEBPD, ERG, ZFPM1, TCF7L2, NFIB, JUN, RUNX2, IRX3, HIPK2, HEXIM1, MEIS3P1, CDKN2C, GTF2A1, PIR

Study: PMID:18510698
Link: http://genesigdb.org/genesigdb/signaturedetail.jsp?signatureId=18510698-Table5
